general transcription initiation factor activity
Danio rerio, Gene Ontology annotations

A molecular function required for core promoter activity that mediates the assembly of the RNA polymerase holoenzyme at promoter DNA to form the pre-initiation complex (PIC). General transcription factors (GTFs) bind to and open promoter DNA, initiate RNA synthesis and stimulate the escape of the polymerase from the promoter. Not all subunits of the general transcription factor are necessarily present at all promoters to initiate transcription. GTFs act at each promoter, although the exact subunit composition at individual promoters may vary.

Identifier: GO:0140223
Synonyms: basal transcription factor activity; general transcription factor activity; GTF activity
Parent terms: is a molecular_function
Child terms with annotated genes: RNA polymerase III general transcription initiation factor activity (4); RNA polymerase I general transcription initiation factor activity (2); RNA polymerase II general transcription initiation factor activity (11)
Aspect: molecular function
Evidence codes: IBA biological aspect of ancestor

Genes annotated directly (1):
- tbpl1 (TBP-like 1): enables, IBA

Further genes annotated to more specific terms (16):
- brf2 (BRF2 general transcription factor IIIB subunit)
- drap1 (DR1 associated protein 1)
- gtf2h3 (general transcription factor IIH subunit 3)
- gtf3c2 (general transcription factor IIIC subunit 2)
- gtf3c3 (general transcription factor IIIC subunit 3)
- gtf3c5 (general transcription factor IIIC subunit 5)
- rrn3 (RRN3 homolog, RNA polymerase I transcription factor)
- snapc2 (small nuclear RNA activating complex, polypeptide 2)
- taf1 (TAF1 RNA polymerase II, TATA box binding protein (TBP)-associated factor)
- taf2 (TAF2 RNA polymerase II, TATA box binding protein (TBP)-associated factor)
- taf4b (TAF4B RNA polymerase II, TATA box binding protein (TBP)-associated factor)
- taf6l (TAF6-like RNA polymerase II, p300/CBP-associated factor (PCAF)-associated factor)
- taf9 (TAF9 RNA polymerase II, TATA box binding protein (TBP)-associated factor)
- tbp (TATA box binding protein)
- tbpl2 (TATA box binding protein like 2)
- ubtf (upstream binding transcription factor)
